Organism: Homo sapiens
Source: MSigDB 2026.2.Hs, Human Phenotype Ontology

Members (12):
B3GAT3, COL1A2, TNXB, KIF22, EXOC6B, GNB2, RNU4ATAC, THBS2, COL1A1, B3GALT6, GZF1, CHST3

Gene list: HP_MULTIPLE_JOINT_DISLOCATION
Multiple joint dislocation. Dislocation of many joints. [https://orcid.org/0000-0002-0736-9199]
Exact source: HP:0012095
